Organism: Sus scrofa
Source: Gene Ontology annotations
Aspect: cellular component
Evidence codes: IBA biological aspect of ancestor; IEA electronic annotation

Genes annotated directly (2):
- HBS1L (HBS1 like translational GTPase): part of, IEA
- PELO (pelota mRNA surveillance and ribosome rescue factor): part of, IBA; IEA

GO term: Dom34-Hbs1 complex
A protein complex consisting of one subunit known as Dom34 or Pelota that has similarity to translation termination factor eRF1, and another subunit, Hbs1, that is a GTPase with similarity to translation termination factor eRF3. The Dom34-Hbs1 complex has a role in cotranslational mRNA quality control by promoting ribosomal subunit dissociation and peptidyl-tRNA release when translation is stalled, facilitating no-go decay and nonstop decay.
Identifier: GO:1990533
Synonyms: Dom34:Hbs1 complex
Parent terms: is a protein-containing complex
